Organism: Homo sapiens
Source: DSigDB
Evidence: Therapeutic Target Database

Inhibitor (4):
- KIT (KIT proto-oncogene, receptor tyrosine kinase)
- ABL2 (ABL proto-oncogene 2, non-receptor tyrosine kinase)
- ABL1 (ABL proto-oncogene 1, non-receptor tyrosine kinase)
- SYK (spleen associated tyrosine kinase)

Multitarget (3):
- ABL1 (ABL proto-oncogene 1, non-receptor tyrosine kinase)
- ABL2 (ABL proto-oncogene 2, non-receptor tyrosine kinase)
- KIT (KIT proto-oncogene, receptor tyrosine kinase)

Drug s (3):
KIT, ABL2, ABL1

Compound: Imatinib
